Organism: Homo sapiens
Source: Harmonizome dataset Pathway Commons Protein-Protein Interactions
Set type: interacting protein
Association: protein-protein associations from low-throughput or high-throughput protein-protein interaction data
Measurement: association by data aggregation

Genes (673):
ABCF1, ABRAXAS2, ABT1, ACBD3, ACOX3, ACTA1, ACTA2, ADD3, AGO1, AGO3, AIMP1, AIMP2, ALYREF, ANAPC5, ANP32A, ANP32B, API5, ARHGAP5, ARHGEF1, ARHGEF7, ARNT, ASCC3, ASF1A, ASH2L, ASPH,
ATIC, ATP5F1B, ATXN2L, AXIN1, AXIN2, BCLAF1, BTRC, BUB3, BYSL, C1orf116, C1QBP, CAD, CANX, CAPRIN1, CAPZA1, CAPZB, CCAR1, CCM2, CCT6A, CDC5L, CDK11A, CHCHD1, CHCHD2, CHD8, CIRBP,
CMAS, CNP, CPSF1, CPSF6, CPSF7, CSDE1, CSNK1D, CSNK2A1, CSNK2A2, CSNK2B, CTNND1, CUEDC1, DAB2, DAP3, DARS1, DAZAP1, DAZAP2, DBR1, DCAF1, DCAF6, DCAF7, DDA1, DDX1, DDX17, DDX18,
DDX21, DDX39B, DDX3X, DDX42, DDX47, DDX5, DDX54, DDX6, DES, DGCR2, DGKA, DHX15, DHX16, DHX38, DHX57, DHX8, DHX9, DIS3, DNAH1, DNAJA2, DNAJC10, DNAJC9, DOCK9, DRG1, DUS3L,
DVL2, DYNLL1, DYRK1A, ECHS1, EEF1A2, EEF1E1, EEF1G, EFNB1, EFTUD2, EGFR, EHHADH, EIF2S1, EIF2S2, EIF2S3, EIF3A, EIF3B, EIF3C, EIF3CL, EIF3D, EIF3E, EIF3F, EIF3H, EIF3I, EIF3L, EIF3M,
EIF4B, EIF4EBP3, EIF4H, ELAVL1, EMG1, EML4, ENAH, EPB41L5, EPHA1, EPRS1, ERBIN, ERH, ESF1, EWSR1, EXOSC6, FAF1, FAM151B, FASTKD2, FBL, FBXL15, FHL2, FHOD1, FKBP1A, FKBP4, FLNB,
FLNC, FN1, FNTA, FUBP1, FUS, FXR1, G3BP1, G3BP2, GAR1, GEMIN5, GFM1, GMEB1, GNG2, GPC4, GPKOW, GRB7, GRWD1, GSK3B, GTF2B, GTF2E1, GTF2I, GTF3C3, GTPBP1, GUF1, H1-10,
H1-2, H1-3, H1-5, H2AJ, H2BC15, H2BC21, H4C6, HADHA, HADHB, HARS1, HARS2, HBA2, HDLBP, HEXIM1, HKDC1, HMGB2, HNF4A, HNRNPA0, HNRNPA1, HNRNPA2B1, HNRNPA3, HNRNPAB, HNRNPD, HNRNPDL, HNRNPK,
HNRNPL, HNRNPLL, HNRNPM, HNRNPR, HNRNPU, HSPA1B, HSPA6, HSPA8, HSPA9, HSPB1, IARS1, ID1, ID3, IGF2BP1, IGF2BP2, IGF2BP3, IK, ILF2, ILF3, IMP3, ING2, IRF3, IRF8, IRS1, ITCH,
ITGB4, KARS1, KCTD12, KDM1A, KHSRP, KLF5, KPNA2, LAPTM5, LARS1, LEMD3, LMCD1, LONP1, LRCH1, LRPPRC, LRRC47, LRRC59, LSM1, LSM14A, LSM2, LSM3, LSM6, LSM7, LUC7L, LUC7L2, LUC7L3,
MAMDC2, MAP4, MAP4K4, MAPK1, MARCKS, MARS1, MATR3, MAVS, MCM3, MCM5, METTL1, MFN2, MOGS, MRM1, MRPL12, MRPL17, MRPL19, MRPL2, MRPL41, MRPS12, MRPS22, MRPS23, MRPS28, MRPS31, MRPS35,
MRPS7, MTCH1, MTDH, MYBBP1A, MYBPC3, MYH10, MYL12A, MYLK2, MYOZ1, N4BP3, NAA38, NAP1L1, NARS1, NARS2, NASP, NDUFA1, NEB, NEBL, NEDD4, NEK6, NELFB, NHERF2, NKIRAS1, NME2, NMT1,
NOC4L, NOMO1, NONO, NOP56, NOP9, NPM1, NQO2, NRAS, NSUN2, NUCLEOLIN, NUDT21, NXF1, OBSL1, OPA1, PABPC1, PABPN1, PARD6A, PBXIP1, PCBP1, PCBP2, PCID2, PECR, PEG10, PEG3, PES1,
PGD, PGGT1B, PIP4K2A, PJA1, PLK1, POLDIP2, POLR1C, POLR2C, POLR2E, POLR2H, POLR3A, POLR3C, POLRMT, POP4, PPID, PPP1CA, PPP1CB, PPP1CC, PRICKLE1, PRICKLE2, PRKCI, PRKDC, PRMT1, PRP4K, PRPF19,
PRPF31, PRPF8, PSMA1, PSMA2, PSMA3, PSMA4, PSMA5, PSMA6, PSMA7, PSMA8, PSMB1, PSMB10, PSMB2, PSMB3, PSMB4, PSMB5, PSMB6, PSMB7, PSMB8, PSMB9, PSMC1, PSMC2, PSMC3, PSMC4, PSMC5,
PSMC6, PSMD1, PSMD10, PSMD11, PSMD12, PSMD13, PSMD14, PSMD2, PSMD3, PSMD4, PSMD5, PSMD6, PSMD7, PSMD8, PSMD9, PSME1, PSME2, PSME3, PSME4, PSMF1, PSPC1, PTBP1, PTCH1, PTPN6, PUF60,
PUS1, PUS7, QARS, RAB11FIP5, RAB13, RAB14, RAB17, RAB22A, RAB25, RAC1, RACK1, RAN, RAP1B, RARS1, RASD2, RASL12, RBM12, RBM14, RBM39, RBM42, RBMX, RFC1, RHOA, RHOD, RIN1,
RLIM, RNF11, RNF111, RNF14, RNF2, RNF20, RNMT, RPL10, RPL10A, RPL11, RPL14, RPL18, RPL18A, RPL22, RPL23, RPL23A, RPL24, RPL26, RPL27, RPL27A, RPL28, RPL29, RPL3, RPL30, RPL31,
RPL32, RPL35, RPL36, RPL38, RPL4, RPL6, RPL7, RPL8, RPLP0, RPLP2, RPN1, RPP30, RPP38, RPS10, RPS11, RPS12, RPS13, RPS14, RPS15A, RPS16, RPS18, RPS19, RPS2, RPS20, RPS23,
RPS24, RPS25, RPS26, RPS27A, RPS27L, RPS28, RPS3, RPS3A, RPS4X, RPS5, RPS6, RPS7, RPS8, RPS9, RPSA, RRAS2, RTCA, RTCB, RTRAF, RUNX2, RUNX3, RUVBL1, RXRB, S100A8, SACK1G,
SART1, SART3, SERBP1, SET, SF3A2, SF3B1, SF3B2, SF3B3, SF3B5, SFPQ, SIK3, SKI, SKIC3, SKIC8, SKIL, SLA2, SLC25A12, SLC25A3, SLC25A4, SLC25A5, SLC25A6, SLIRP, SMAD1, SMAD2, SMAD3,
SMAD4, SMAD5, SMAD6, SMAD7, SMAD9, SMAP1, SMARCA2, SMU1, SMURF1, SND1, SNRNP200, SNRNP70, SNRPA1, SNRPC, SNRPD1, SNRPD2, SNRPD3, SNW1, SOCS6, SPART, SPATS2L, SQOR, SQSTM1, SREK1, SRP14,
SRP9, SRRT, SRSF1, SRSF11, SRSF2, SRSF3, SRSF4, SRSF5, SRSF6, SRSF7, SRSF9, SSBP1, STAMBP, STRAP, SUB1, SUPT4H1, SYNCRIP, TAF15, TARDBP, TARS2, TCAP, TCEAL1, TCP1, TFB2M, TFPI,
TFPI2, TGFBR1, TGFBR2, THRAP3, THUMPD1, TIA1, TIAL1, TICAM2, TJP1, TJP2, TMED1, TMED10, TMED2, TMED7, TMED9, TMEM139, TMEM214, TNFRSF1B, TNNI2, TNNI3, TNNT1, TNPO3, TNRC6B, TOP1, TOX4,
TRAF2, TRAF4, TRIM11, TRIM25, TRIM28, TRMT112, TRMT6, TRMT61A, TSLIG3A, TSN, TSR1, TSSK4, TTN, TUBA1A, TUBB, TUBB4B, TXNIP, U2AF1, U2AF2, UBA52, UBAP2L, UBB, UBC, UBE2A, UBE2B,
UBE2C, UBE2D1, UBE2D2, UBE2D3, UBE2D4, UBE2E1, UBE2E2, UBE2E3, UBE2G1, UBE2G2, UBE2K, UBE2L3, UBE2L6, UBE2N, UBE2NL, UBE2O, UBE2S, UBE2T, UBE2V2, UBR4, UBR5, UHRF1, USP10, USP11, USP15,
USP34, USP39, USP7, USP9X, UXT, VAV2, WDR5, WRNIP1, WWP1, WWP2, XRCC5, XRCC6, XRN2, YBEY, YBX1, YBX3, YTHDF2, YY1, ZBTB44, ZC3H15, ZC3H4, ZFYVE9, ZRANB2

Gene list: SMURF2
SMAD specific E3 ubiquitin protein ligase 2.  (NCBI Entrez Gene Database, 64750)
Link: http://www.ncbi.nlm.nih.gov/gene/64750
